Transcription factor: MXD1 (MAX dimerization protein 1)
Species: Homo sapiens
Database: ChEA3 tissue library, circulatory
Content: genes co-expressed with the factor in samples of this tissue

Co-expressed genes (300):
TRBV4-1, ABCA13, TRBV11-1, TRBV4-2, RP1-267D11.1, SLC16A10, ADGRG3, TLR2, CTB-113I20.1, GNA13, IGHV6-1, SLC2A3, DOCK8-AS1, PRAMEF14, IGKV1D-16, TRBJ1-1, C5AR1, IGHVIII-11-1, EIF4EP1, GPCPD1, SNRPEP9, SDCBPP1, RP11-423E7.1, CXCR1, TAF9BP1,
RP11-3K24.3, PROK2, ZNF415P1, GLULP5, CH17-262H11.1, IGLV1-36, TRBV5-6, ELL2P1, DEFA4, CDY4P, RP11-344N10.4, MTCO2P5, FLT3, TRBV21-1, MTND4P19, CLEC7A, DEFA3, DEFA1, RP11-17G11.1, RP11-120K18.3, OLFM4, TREML4, CRISP3, CYTIP, RP11-225N10.3,
TIMM9P2, MMP8, KRR1P1, ADAM8, KLRC4-KLRK1, MS4A3, RGS1, GRIA2, RP5-1042K10.12, HAVCR2, RP11-114M5.1, AC002400.1, S100A12, IGKV5-2, NOD2, MAP3K2, ATP5PDP4, IGLV5-45, TRDJ2, ELL2, TRAJ54, AC233755.2, SLC36A4, RP11-393I2.2, CLEC4D,
HILPDA, RP5-1049G16.4, RP1-21O18.3, GLT1D1, GPRIN3, AC009892.9, HECA, AK3P5, KLRC4, ITGAX, OLR1, AC010492.4, IGHV3-36, IGKV1-13, IGKV2D-30, IGLV5-37, RP11-174C7.1, RP11-419M24.2, IGHV3-30, IGKV1-8, BAGE2, CUL4AP1, RP11-1016B18.1, RP11-470B22.1, TAF9B,
RP11-665E10.3, NEXMIF, TRAV24, RP11-677N16.1, C5orf58, SLC5A3, NUP58, RP11-10L12.2, CTB-179I1.2, SPACA7, METTL21AP1, PFKFB3, CD86, SOAT1, TREM1, HBG2, OR7A19P, DMXL2, MTCO3P23, AKAP5, GK, TAS2R60, CNOT2, MS4A14, RP1-168P16.3,
RP1-229K20.8, UBXN2B, RP11-712B9.6, CTD-3088G3.8, TLR8, TRAV12-1, LAPTM5, AC010086.1, ZDHHC20, GNA15, BACH1, DOCK8, SIGLEC15, GPR83, IGHV3-64, FCAR, STK4, TRGJP2, CELA3B, RP11-437B10.1, BRD7P4, TKTL1, KDM7A, HYCC2, CD177,
MTCYBP23, RP11-605P22.1, SLFN13, LCP1, ZFP36L2, IKZF2, U51561.1, ERRFI1, EVI2B, NGLY1, BCAS2P2, BNIP3P39, RBPJ, MCL1, SLC11A1, RNASET2, TRAJ56, CD300A, IGKV2-28, NCKAP1L, TRBV24-1, REL, FGFR1OP2, SPDYA, PDE1B,
CYTH4, RGS18, ZNF331, SLC30A2, TRGJP, TEC, ZBTB25, RP11-747H7.1, ADAM28, PEBP1P3, AKR1D1P1, GTF3AP2, RHOH, IMMP1LP3, TRAV17, HBB, RBBP8P1, RERG, SLC25A21, CH507-42P11.8, FGL2, TRBJ1-6, ATG12P2, TRAV2, PTTG1P1,
RNF175, ZNF442, SPN, TENM1, ALAS2, TET2, RP1-261D10.1, RP1-229K20.5, RP11-467P22.5, LIPN, CENPUP2, C5AR2, RNF149, AC011515.2, PKHD1, PTPRC, WIPF1, UBE2Q2P2, YOD1, CCDC88B, GABRR3, RP11-138C24.2, AP000769.1, AKR1B10P1, ITK,
CHD2, SLC30A4, LILRA6, PRM1, RBMS1P1, RPL23AP23, SMCHD1, CD69, C9orf72, SPOPL, PELI1, SLC24A4, MARCHF1, RETN, RP11-668G10.2, ZNF90P1, ZNF969P, CTD-2036J7.1, SFMBT2, RAB8B, CTB-179I1.1, PIGA, IGHV5-51, SCML1, PDK1,
RP3-509L4.3, IGKV1-12, IGLV2-23, RP13-93L13.1, AC027612.3, RP5-1059H15.1, CYLD, HEMGN, QRSL1P3, RP1-229K20.9, ANGPTL3, CD226, AC063976.7, CD53, GSDMB, ZC3H12D, GRIK1, CSGALNACT2, RP11-397P13.6, SIGLEC7, FPR3, MYO1F, MED28P6, HLA-DRB4, CCSAP,
IL1R2, FAM117B, MNDA, MCEMP1, OR2R1P, CNBD1, CCR4, RP11-687F6.4, RP11-497H16.7, SLA, AC092881.1, CXCL16, TRAJ41, LILRB4, GPR160, FCGR3A, PUS10, RP11-568G11.4, MCTP2, RPL23AP30, RP11-539G18.1, AFTPH, ST8SIA4, LRRFIP1, PIK3AP1
